Gene set: collagen catabolic process
Species: Homo sapiens
Database: Harmonizome dataset GO Biological Process Annotations 2015
Description: The proteolytic chemical reactions and pathways resulting in the breakdown of collagen in the extracellular matrix, usually carried out by proteases secreted by nearby cells. (Gene Ontology, GO_0030574)
Link: http://amigo.geneontology.org/amigo/term/GO:0030574
Set type: biological process

Genes (74):
ADAM10, ADAM15, ADAM17, ADAM9, ADAMTS14, ADAMTS2, ADAMTS3, COL10A1, COL11A1, COL11A2, COL12A1, COL13A1, COL14A1, COL15A1, COL16A1, COL17A1, COL18A1, COL19A1, COL1A1, COL1A2, COL23A1, COL25A1, COL26A1, COL2A1, COL3A1,
COL4A1, COL4A2, COL4A3, COL4A4, COL4A5, COL4A6, COL5A1, COL5A2, COL5A3, COL6A1, COL6A2, COL6A3, COL6A5, COL6A6, COL7A1, COL8A1, COL8A2, COL9A1, COL9A2, COL9A3, CTSB, CTSD, CTSK, CTSL, CTSS,
ELANE, FURIN, KLK6, MMP1, MMP10, MMP11, MMP12, MMP13, MMP14, MMP15, MMP16, MMP19, MMP2, MMP20, MMP26, MMP27, MMP3, MMP7, MMP8, MMP9, MRC2, PEPD, PRSS2, PRTN3
